Parachaenichthys charcoti: curated Gene Ontology annotations
Source: UniProt-GOA
Evidence codes: ISS sequence or structural similarity

L-lactate dehydrogenase (NAD+) activity (molecular function, GO:0004459)
- ldha (L-lactate dehydrogenase A chain): enables, ISS
